Phenotype: mitotic chromosome segregation variant
Species: Caenorhabditis elegans
Database: WormBase phenotype annotations
Description: Any variation in the cell cycle process whereby replicated homologous chromosomes are organized and then physically separated and apportioned to two sets during the mitotic cell cycle compared to control animals.
Identifier: WBPhenotype:0001378
Parent terms: is a chromosome segregation variant; is a mitosis variant
Child terms with annotated genes: anaphase bridging (56); asymmetric chromosome segregation (1)

Genes whose perturbation gives this phenotype (30):
- Y69A2AR.t2 (tRNA-Glu): (RNAi) WBPaper00066637
- rbx-1 (RING-box protein 1): (RNAi) WBPaper00006218
- csr-1 (Piwi domain-containing protein): (RNAi) WBPaper00035270
- ego-1 (RNA-directed RNA polymerase): (RNAi) WBPaper00035270
- 21ur-12960 (ncRNA): (allele) WBPaper00032450
- ekl-1 (Tudor domain-containing protein): (RNAi) WBPaper00035270
- tlk-1 (Protein kinase domain-containing protein;Serine/threonine-protein kinase tousled-like 1): (RNAi) WBPaper00026599
- cls-2 (Protein CLASP-2;TOG domain-containing protein): (RNAi) WBPaper00025100
- sgo-1 (Shugoshin): (allele) WBPaper00032269
- sep-1 (Separin homolog sep-1): (allele) WBPaper00040142
- ify-1 (Securin-like protein): (RNAi) WBPaper00005604
- capg-1 (Condensin complex subunit capg-1): (allele) WBPaper00032450
- bir-1 (Chromosomal passenger complex protein bir-1): (RNAi) WBPaper00004303
- tat-5 (Phospholipid-transporting ATPase;putative phospholipid-transporting ATPase tat-5): (allele) WBPaper00032450
- hcp-2 (HoloCentric chromosome binding Protein): (RNAi) WBPaper00025100
- hcp-1 (HoloCentric chromosome binding Protein): (RNAi) WBPaper00025100
- icp-1 (Inner centromere protein ARK-binding domain-containing protein): (RNAi) WBPaper00004389
- pam-1 (Puromycin-sensitive aminopeptidase): (allele) WBPaper00066637
- drh-3 (Helicase ATP-binding domain-containing protein): (RNAi) WBPaper00027057; (RNAi) WBPaper00035270
- cin-4 (DNA topoisomerase-like protein cin-4): (allele) WB:WBVar00089189
- capg-2 (CAP-G condensin subunit): (allele) WBPaper00032450; (RNAi) WBPaper00032450
- mdf-2 (HORMA domain-containing protein;Mitotic spindle assembly checkpoint protein MAD2A): (RNAi) WBPaper00066637
- lmn-1 (Lamin-1): (RNAi) WBPaper00004416
- enpl-1 (Endoplasmin homolog): (RNAi) WBPaper00024200
- air-2 (Aurora/IPL1-related protein kinase 2): (allele) WBPaper00032264; (RNAi) WBPaper00004303
- smc-4 (Structural maintenance of chromosomes protein 4): (allele) WBPaper00032450
- knl-1 (Outer kinetochore KNL1 complex subunit knl-1): (RNAi) WBPaper00006142
- npp-10 (Nuclear pore complex protein Nup98): (RNAi) WBPaper00040620
- kle-2 (Condensin-2 complex subunit kle-2): (allele) WBPaper00032450; (RNAi) WBPaper00032450
- cks-1 (Cyclin-dependent kinases regulatory subunit): (RNAi) WBPaper00004803

Further genes annotated to more specific terms (43):
- tost-1 (Protein tost-1)
- his-9 (Histone H3)
- his-25 (Histone H3)
- his-11 (Histone H2B 1)
- cdl-1 (Histone RNA hairpin-binding protein)
- sur-6 (Serine/threonine-protein phosphatase 2A regulatory subunit sur-6)
- tofu-6 (Embryonic developmental protein tofu-6)
- his-12 (Histone H2A)
- gmn-1 (Geminin homolog)
- M106.6 (ncRNA)
- erh-2 (Enhancer of rudimentary homolog 2)
- Y43F4B.11 (ncRNA)
- elc-1 (Elongin-C)
- chk-1 (Serine/threonine-protein kinase chk-1)
- elb-1 (Ubiquitin-like domain-containing protein)
- air-1 (Aurora kinase)
- his-42 (Histone H3)
- dpy-28 (Condensin complex subunit 1)
- mdf-1 (uncharacterized protein)
- his-44 (Histone H2B 1)
- mix-1 (Mitotic chromosome and X-chromosome-associated protein mix-1)
- mbk-2 (Dual specificity tyrosine-phosphorylation-regulated kinase mbk-2)
- rack-1 (Small ribosomal subunit protein RACK1)
- his-46 (Histone H4)
- VM106R.1 (BTB domain-containing protein)
- dpy-26 (Condensin complex subunit dpy-26)
- klp-19 (Kinesin-like protein klp-19)
- hcp-6 (Condensin-2 complex subunit hcp-6)
- Y43F4B.12 (ncRNA)
- his-43 (Histone H2A)
- his-15 (Histone H2B 1)
- his-64 (Histone H4)
- him-4 (EGF-like domain-containing protein;Ig-like domain-containing protein)
- gid-7 (CTLH domain-containing protein;WD_REPEATS_REGION domain-containing protein)
- his-13 (Histone H3)
- san-1 (BUB1 N-terminal domain-containing protein)
- his-16 (Histone H2A)
- Y65B4A.4 (uncharacterized protein)
- his-56 (Histone H4)
- car-1 (Protein LSM14 homolog car-1)
- pid-3 (Protein pid-3)
- Y23H5A.12
- atg-7 (Ubiquitin-like modifier-activating enzyme ATG7)
